Organism: Homo sapiens
Source: Harmonizome dataset GeneRIF Biological Term Annotations
Set type: biological term
Association: gene-biological term associations from literature-supported statements describing functions of genes
Measurement: association by literature curation

Genes (12):
ADRB3, AGTR1, DKK3, F10, F3, HMOX1, IFIT2, MAPK8, MMP13, MMP2, MTA1, VEGFA

Gene list: b16f10
